mislocalized protein during meiotic cell cycle
Schizosaccharomyces pombe, PomBase single-locus phenotype annotations

A cell phenotype in which a protein is observed in a particular location where it is not normally found during the meiotic cell cycle.

Identifier: FYPO:0004448
Synonyms: mislocalised protein during meiotic cell cycle
Parent terms: is a mislocalized protein

Genes whose perturbation gives this phenotype (1):
- erg2 (C-8 sterol isomerase Erg2): erg2delta (deletion, microscopy) PMID:21832151
